Cell type: CD8+ T cell, Skin, Melanoma
Species: Mus musculus
Database: CellMarker 2.0
Cell Ontology: CL:0000625
Papers: Enhanced Phenotype Definition for Precision Isolation of Precursor Exhausted Tumor-Infiltrating CD8 T Cells. Frontiers in immunology 2020 (PMID 32174925)
Tissue: Skin
Condition: Melanoma

Marker genes (1):
- Cxcr5 (C-X-C motif chemokine receptor 5): experiment (PMID 32174925)
